GO term: very-low-density lipoprotein particle receptor activity
Species: Macaca mulatta
Database: Gene Ontology annotations
Description: Combining with a very-low-density lipoprotein particle and delivering the very-low-density lipoprotein into the cell via endocytosis.
Identifier: GO:0030229
Synonyms: very-low-density lipoprotein receptor activity; VLDL receptor
Parent terms: is a lipoprotein particle receptor activity
Aspect: molecular function
Evidence codes: IBA biological aspect of ancestor; IEA electronic annotation

Genes annotated directly (4):
- VLDLR (very low density lipoprotein receptor): enables, IEA
- LRP8 (LDL receptor related protein 8): enables, IEA
- APOBR (apolipoprotein B receptor): enables, IBA
- LDLR (low density lipoprotein receptor): enables, IEA
